# RP11-439E19.10

Organism: Homo sapiens
Source: miEAA, NPInter mature

microRNAs (13):
hsa-miR-106a-3p, hsa-miR-106b-3p, hsa-miR-205-5p, hsa-miR-20b-3p, hsa-miR-216a-3p, hsa-miR-30b-3p, hsa-miR-3167, hsa-miR-365a-3p, hsa-miR-365b-3p, hsa-miR-382-5p, hsa-miR-519d-3p, hsa-miR-526b-3p, hsa-miR-93-3p
